# PMC6262497 F4

Organism: Homo sapiens
Source: Enrichr library PFOCR Pathways 2023
Set type: genes read from a pathway figure of a published paper
Resource: https://pfocr.wikipathways.org/

Genes (9):
- ELK1 (ETS transcription factor ELK1)
- GRB2 (growth factor receptor bound protein 2)
- IL2RA (interleukin 2 receptor subunit alpha)
- JAK3 (Janus kinase 3)
- JUN (Jun proto-oncogene, AP-1 transcription factor subunit)
- LCK (LCK proto-oncogene, Src family tyrosine kinase)
- RAF1 (Raf-1 proto-oncogene, serine/threonine kinase)
- SOS1 (SOS Ras/Rac guanine nucleotide exchange factor 1)
- SYK (spleen associated tyrosine kinase)

Study: PMC6262497
